Organism: Mus musculus
Source: MSigDB 2026.2.Mm, GO biological process

Members (17):
Agrn App Colq Dag1 Efhc2 Gsk3b Kcnj8 Large1 Lin7a Lin7b Lin7c Lrp4 Musk Mycbp2 Pdzd11 Six1 Six4

Gene list: GOBP_SYNAPTIC_ASSEMBLY_AT_NEUROMUSCULAR_JUNCTION
synaptic assembly at neuromuscular junction
Exact source: GO:0051124
